Organism: Homo sapiens
Source: DisGeNET, all sources
Class: Disease or Syndrome

Score 0.3 or more (4):
WNT5A DVL3 DVL1 FZD2

Score 0.1 to 0.3 (11):
- ATR (ATR checkpoint kinase)
- KRAS (KRas proto-oncogene, GTPase)
- PTPN11 (protein tyrosine phosphatase non-receptor type 11)
- RAF1 (Raf-1 proto-oncogene, serine/threonine kinase)
- RIT1 (Ras like without CAAX 1)
- SOS1 (SOS Ras/Rac guanine nucleotide exchange factor 1)
- LZTR1 (leucine zipper like post translational regulator 1)
- CPAP (centrosome assembly and centriole elongation protein)
- CEP63 (centrosomal protein 63)
- DNAAF4 (dynein axonemal assembly factor 4)
- ROR2 (ROR family WNT receptor 2)

Score below 0.1, mostly text-mined (5):
GH1, IGF1, NTRK1, PTCH1, SYK

Disease: Robinow Syndrome
UMLS: C0265205
